# GO0045780 positive regulation of bone resorption

Organism: Mus musculus
Source: miEAA, miRWalk GO mature

microRNAs (6):
mmu-let-7b-5p, mmu-miR-124-3p, mmu-miR-181a-5p, mmu-miR-122-5p, mmu-miR-30e-5p, mmu-miR-15a-5p
